Organism: Drosophila melanogaster
Source: Alliance of Genome Resources curated wild-type expression

Genes expressed here (1):
- dsx (doublesex): (adult stage, in situ reporter) PMID:27326931; (adult stage, in situ reporter) PMID:20454565

Structure: adult doublesex msB TN2 (male) neuron
Doublesex-expressing neuron of the adult male that has its cell body in a more posterior part of the mesothoracic neuromere, on the ventral side.
Identifier: FBbt:00047377
Synonyms: doublesex-expressing mesothoracic TN2 neuron B; dsx-msB
Parent terms: is a mesothoracic neuron; is a adult doublesex TN2 (male) neuron
